GO term: thioredoxin-disulfide reductase (NADPH) activity
Species: Xenopus tropicalis
Database: Gene Ontology annotations
Description: Catalysis of the reaction: thioredoxin-dithiol + NADP+ = thioredoxin-disulfide + H+ + NADPH.
Identifier: GO:0004791
Synonyms: NADPH:oxidized thioredoxin oxidoreductase activity; thioredoxin reductase (NADPH) activity; thioredoxin-disulfide reductase (NADP) activity
Parent terms: is a antioxidant activity; is a protein-disulfide reductase [NAD(P)H] activity
Aspect: molecular function
Evidence codes: IBA biological aspect of ancestor; IEA electronic annotation; ISS sequence or structural similarity

Genes annotated directly (5):
- nxn (nucleoredoxin): enables, IEA; IBA
- selenot (selenoprotein T): enables, IEA; ISS; IBA
- txnrd1 (thioredoxin reductase 1): enables, IEA
- txnrd2 (thioredoxin reductase 2): enables, IEA
- txnrd3 (thioredoxin reductase 3): enables, IEA
